# neuromyelitis optica

Organism: Caenorhabditis elegans
Source: Alliance of Genome Resources disease annotations
Evidence codes: IEA electronic annotation

A central nervous system disease characterized by inflammation of the optic nerve (optic neuritis) and inflammation of the spinal cord (myelitis).

Associated genes (12):
- F35A5.1 (Titin-like): marker via orthology, IEA based on NEFH (Hsa)
- K03B8.6 (uncharacterized protein): marker via orthology, IEA based on MMP9 (Hsa)
- chil-13 (GH18 domain-containing protein): marker via orthology, IEA based on CHI3L1 (Hsa)
- chil-15 (GH18 domain-containing protein): marker via orthology, IEA based on CHI3L1 (Hsa)
- chil-8 (GH18 domain-containing protein): marker via orthology, IEA based on CHI3L1 (Hsa)
- chil-17 (GH18 domain-containing protein): marker via orthology, IEA based on CHI3L1 (Hsa)
- chil-18 (GH18 domain-containing protein): marker via orthology, IEA based on CHI3L1 (Hsa)
- chil-23 (GH18 domain-containing protein): marker via orthology, IEA based on CHI3L1 (Hsa)
- cht-1 (putative endochitinase): marker via orthology, IEA based on CHI3L1 (Hsa), CHIA (Hsa), CHIT1 (Hsa)
- chil-24 (GH18 domain-containing protein): marker via orthology, IEA based on CHI3L1 (Hsa)
- chil-2 (GH18 domain-containing protein): marker via orthology, IEA based on CHI3L1 (Hsa)
- chil-11 (GH18 domain-containing protein): marker via orthology, IEA based on CHI3L1 (Hsa)

Identifier: DOID:8869
Synonyms: Devic's disease; Devic's neuromyelitis optica; Devic's syndrome; Devic disease; Devic neuromyelitis optica; Devic neuromyelitis opticas
Parent terms: is a autoimmune disease of peripheral nervous system; is a transverse myelitis; is a optic neuritis
